Organism: Homo sapiens
Source: Harmonizome dataset HMDB Metabolites of Enzymes
Set type: metabolite
Association: protein-metabolite associations by manual literature curation
Measurement: association by literature curation

Genes (34):
APOA1, APOA4, APOA5, APOB, APOC3, APOE, CD36, CEL, CES1, CETP, CPT1A, CPT1B, CPT2, DGAT1, DGAT2, LIPA, LIPC, LIPE, LIPF, LIPG, LPL, MGLL, MOGAT1, MOGAT2, MOGAT3,
MTTP, P4HB, PLB1, PNLIP, PNLIPRP1, PNLIPRP2, PNPLA3, PNPLA4, SLC27A1

Set: TG(16:0/22:1(13Z)/22:1(13Z))
Link: http://www.hmdb.ca/metabolites/HMDB44204
